hypotrichosis 14
Saccharomyces cerevisiae S288C, Alliance of Genome Resources disease annotations

A hypotrichosis that is characterized by sparse to absent lanugo-like scalp hair, sparse and brittle eyebrows, and sparse eyelashes and body hair and that has material basis in homozygous or compound heterozygous mutation in the LSS gene on chromosome 21q22.

Identifier: DOID:0080582
Synonyms: HYPT14
Parent terms: is a hypotrichosis
Evidence codes: IEA electronic annotation

Associated genes (1):
- ERG7 (lanosterol synthase ERG7): implicated via orthology, IEA based on LSS (Hsa)
